Organism: Xenopus laevis
Source: Gene Ontology annotations
Aspect: biological process
Evidence codes: IEA electronic annotation; ISS sequence or structural similarity

Genes annotated directly (3):
- dpm1.S (dolichyl-phosphate mannosyltransferase polypeptide 1, catalytic subunit S homeolog): acts upstream of or within, ISS; IEA
- mppe1.L (metallophosphoesterase 1 L homeolog): acts upstream of or within, IEA; ISS
- pgap2.L (post-GPI attachment to proteins 2 L homeolog): acts upstream of or within, ISS

Genes annotated directly: acts upstream of or within, IEA (22):
- dpm1.L (dolichyl-phosphate mannosyltransferase polypeptide 1, catalytic subunit L homeolog)
- pgap3.L (post-GPI attachment to proteins 3 L homeolog)
- pgap4.L (post-GPI attachment to proteins GalNAc transferase 4 L homeolog)
- piga.L
- pigb.S
- pigc.L
- pigc.S
- pigf.L
- pigf.S
- pigg.S
- pigk.S
- pigl.L
- pigm.L
- pign.S
- pigo.L
- pigp.L
- pigq.L
- pigq.S
- pigs.L
- pigu.L
- pigw.S
- pigx.L

GO term: GPI anchor biosynthetic process
The chemical reactions and pathways resulting in the formation of a glycosylphosphatidylinositol (GPI) anchor that attaches some membrane proteins to the lipid bilayer of the cell membrane. The phosphatidylinositol group is linked via the C-6 hydroxyl residue of inositol to a carbohydrate chain which is itself linked to the protein via an ethanolamine phosphate group, its amino group forming an amide linkage with the C-terminal carboxyl of the protein. Some GPI anchors have variants on this canonical linkage.
Identifier: GO:0006506
Synonyms: glycosylphosphatidylinositol biosynthesis; glycosylphosphatidylinositol biosynthetic process; GPI anchor anabolism; GPI anchor biosynthesis; GPI anchor formation; GPI anchor synthesis
Parent terms: is a GPI anchor metabolic process; is a glycolipid biosynthetic process; is a glycerophospholipid biosynthetic process; part of GPI anchored protein biosynthesis
